# negative regulation of intrinsic apoptotic signaling pathway in response to DNA damage

Organism: Canis lupus familiaris
Source: Gene Ontology annotations
Aspect: biological process
Evidence codes: IDA direct assay; IEA electronic annotation; ISS sequence or structural similarity

Any process that stops, prevents or reduces the frequency, rate or extent of intrinsic apoptotic signaling pathway in response to DNA damage.

Genes annotated directly (2):
- SFRP2 (secreted frizzled related protein 2): involved in, IDA PMID:14561758
- CLU (clusterin): involved in, IEA; ISS

Genes annotated directly: involved in, IEA (9):
ACKR3 CCAR2 CDKN2D CXCL12 DDIAS SNAI1 SNAI2 TMEM161A TRIM32

Further genes annotated to more specific terms (5):
CD74, KDM1A, MIF, ATAD5, MARCHF7

Identifier: GO:1902230
Synonyms: down regulation of intrinsic apoptotic signaling pathway in response to DNA damage; down-regulation of intrinsic apoptotic signaling pathway in response to DNA damage; downregulation of intrinsic apoptotic signaling pathway in response to DNA damage
Parent terms: is a regulation of intrinsic apoptotic signaling pathway in response to DNA damage; is a negative regulation of intrinsic apoptotic signaling pathway
Regulates: negatively regulates intrinsic apoptotic signaling pathway in response to DNA damage
Child terms with annotated genes: negative regulation of intrinsic apoptotic signaling pathway in response to DNA damage by p53 class mediator (5)
